Organism: Homo sapiens
Source: miEAA, NPInter precursor

microRNAs (2):
- hsa-mir-107
- hsa-mir-6838

microRNA set: CTD-2574D22.4
